Organism: Homo sapiens
Source: Harmonizome dataset CCLE Cell Line Gene CNV Profiles
Set type: cell line
Association: gene-cell line associations by copy number variation of gene across cell lines
Measurement: copy number variation by microarray

High copy number (794):
DENND2C, BCAS2, STARD3, SYCP1, ERBB2, ZPBP2, CDC6, WIPF2, TCAP, CSDE1, PNMT, AMPD1, TRIM33, CASC3, RAPGEFL1, PGAP3, SIKE1, RARA, NRAS, MIR1207, MIR1208, MIR1206, FOXA1, MIPOL1, MIR1205,
CASC8, POU5F1B, MIR1204, PVT1, PSMD14, PCAT1, MYC, IKZF3, GRB7, MIEN1, MIR4728, MIA2, FBXO33, LOC100288846, MIR4785, TANK, KAZN, LINC00639, SEC23A, GEMIN2, PNN, TRAPPC6B, NBPF9, RBMS1, SSTR1,
CLEC14A, FAM177A1, SLC25A21-AS1, MIR4503, PAX9, NKX2-8, NKX2-1, PTCSC3, MBIP, SFTA3, PPP2R3C, PRORP, TENM1, PSMA6, RALGAPA1, NFKBIA, INSM2, BRMS1L, SYNGR4, KDELR1, CYTH2, LMTK3, NTN5, CA11, DBP,
SPHK2, RPL18, SACK1E, SPACA4, BCAT2, FUT2BP, LIN7B, C19orf73, CGB7, NTF4, CGB2, CGB1, CGB5, SNAR-G2, SNAR-G1, CGB8, KCNJ14, GRWD1, GRIN2D, HRC, TRPM4, PPFIA3, FTL, BAX, PGM5P2,
HSD17B14, DHDH, NUCB1, RUVBL2, LHB, CGB3, GYS1, ELAVL2, SLC25A21, KCNA7, SNRNP70, FOXD4L6, ZNG1F, LOC440896, EMP3, PLA2G4C, CABP5, TMEM143, ODAD1, ZNF114, SNAR-C3, SNAR-C4, CARD8-AS1, LIG1, TPRX1,
CRX, SULT2A1, SNAR-C5, SNAR-A12, SNAR-C1, SNAR-A13, SNAR-C2, SNAR-A1, SNAR-A2, RASIP1, MAMSTR, IZUMO1, FUT1, FGF21, FUT2, MIR4324, ANKRD20A4P, SIGLEC16, SIGLEC11, PLEKHA4, PPP1R15A, ELSPBP1, BSPH1, SELENOW, EHD2,
CARD8, NAPSA, KCNC3, KLK7, KLK5, KLK6, KLK4, CD37, DKKL1, SNAR-D, SNAR-B1, SNAR-B2, TEAD2, MYH14, IZUMO2, ZNF473, TULP2, KLK11, KLK10, KLK9, KLK12, KLK8, CTU1, SIGLEC7, SIGLEC17P,
SIGLECL1, CD33, SIGLEC8, MIR4749, PNKP, MIR3191, MIR3190, MEIS3, BBC3, DHX34, BICRA, C5AR1, C5AR2, CCDC9, INAFM1, FUZ, PTOV1, MED25, PTOV1-AS1, KLK3, KLKP1, GPR32, SNORD88C, TMEM277P, KLK1,
SNORD88B, ACP4, SNORD88A, C19orf48P, KLK2, MYBPC2, JOSD2, ASPDH, LRRC4B, SYT3, GARIN5A, NR1H2, POLD1, EMC10, SPIB, SNAR-F, C19orf81, NAPSB, FLT3LG, KASH5, SLC17A7, PIH1D1, PTH2, ALDH16A1, GFY,
SLC6A16, FOXD4L5, ZNF473CR, KLK14, KLK13, RPS11, RPL13A, MIR150, SNORD35A, SNORD35B, SNORD34, SNORD33, SNORD32A, SIGLEC9, IGLON5, RRAS, PRRG2, PRR12, C19orf84, LIM2, ETFB, NKG7, VSIG10L, CLDND2, LOC100129083,
SIGLEC10, CEACAM18, ARHGAP35, TMEM160, AP2A1, CLEC11A, SHANK1, MIR4751, ATF5, MIR99B, MIR125A, MIRLET7E, SPACA6, KPTN, ZC3H4, ZNF541, IKBKG, G6PD, SAE1, FCAR, VRK3, SNAR-E, AP2S1, MIR5088, ADM5,
IRF3, SCAF1, NOSIP, PTCHD1-AS, LINC01530, CPT1C, SIGLEC6, SIGLEC12, NLRP7, NCR1, NPAS1, MIR643, ZNF766, ZNF480, TSKS, NUP62, ZNF610, NAPA-AS1, NAPA, SLC8A2, HAS1, FPR1, AKT1S1, TBC1D17, MIR4750,
FOXD4L3, STRN4, FKRP, SLC1A5, PNMA8B, CALM3, PPP5D1P, PRMT1, BCL2L12, DACT3-AS1, GNG8, DACT3, PTGIR, FCGRT, ZNF175, ZNG1E, MIR320E, PRKD2, PPP2R1A, PNMA8A, CCDC8, IL4I1, ZNF600, ZNF611, ZNF83,
ZNF880, ZNF528, ZNF137P, ZNF701, SIGLEC5, NLRP2, RCN3, ZNF320, ZNF836, FPR2, ZNF628, NAT14, UBE2S, ISOC2, SHISA7, KLK15, GP6, BIRC8, FAM90A27P, ZNF534, ZNF160, ZNF808, ZNF577, FIZ1, ZNF579,
SBK2, SBK3, TMEM86B, PPP6R1, HSPBP1, ZNF816, TMEM150B, BRSK1, RPL28, COX6B2, KMT5C, GARIN5B, TMEM190, IL11, TMEM238, SSC5D, NOP53, SNORD23, MIR642A, MIR642B, SNRPD2, GIPR, QPCTL, MIR330, EML2-AS1,
EML2, ZNF221, VN1R4, VN1R2, ZNF845, ZNF677, ZNF765, ZNF226, ZNF525, ZNF702P, ZNF233, PPM1N, VASP, RTN2, FOSB, OPA3, GPR4, ZNF415, ZNF347, NANOS2, NOVA2, FPR3, MIR769, PGLYRP1, CCDC61,
ZNF613, PPP5C, HIF3A, EPS8L1, ZNF578, ZNF524, RDH13, CXCL17, LIPE, CNFN, CIC, MEGF8, PRR19, TMEM145, PAFAH1B3, LOC388553, SIX5, DMWD, FBXO46, DMPK, YY1AP1, ALK, DKFZP434J0226, IGFL3, IGFL2,
IGFL4, IGFL1, ZNF865, PSG9, ZNF223, ZNF284, ZNF222, ZNF155, SYMPK, ZNF404, LOC100505715, ZNF45, ZNF234, ZNF227, ZNF112, ZNF235, POLR1G, ERCC1, TNNT1, KLC3, PTPRH, DNAAF3, TNNI3, SYT5, ERCC2,
ZNF580, U2AF2, CCDC106, ZNF581, ZNF180, ZNF616, FOXA3, IRF2BP1, MYPOP, ZNF229, CEACAM20, ZDHHC14, ZNF649, LILRP2, CYP2A13, CEACAM1, CEACAM8, RSPH6A, MARK4, CKM, ZNF784, BLOC1S3, EXOC3L2, GSK3A, ERF,
TPM3P9, CYP2F1, ZNF816-ZNF321P, ZNF526, DEDD2, ZNF224, LOC100379224, ZNF225, B9D2, TMEM91, EXOSC5, ZNF230, IRGC, ZNF283, CADM4, XRCC1, ZNF428, IRGQ, SRRM5, ZNF576, ZNF575, PLAUR, ETHE1, PINLYP, GRIK5,
ZNF574, ZNF761, ZNF321P, ZNF813, PSG7, PPP1R13L, ZNF841, ZNF614, ZNF350, LILRB1, LILRB4, PPP1R12C, AXL, CCDC97, HNRNPUL1, ZNF665, GEMIN7, CLASRP, ZNF296, PPP1R37, TRAPPC6A, NKPD1, LOC100505622, MIR4323, POU2F2,
CYP2G1P, ATP1A3, RABAC1, BCKDHA, B3GNT8, TGFB1, DMAC2, ERICH4, LYPD3, PHLDB3, CEACAM7, LYPD5, SMG9, KCNN4, CEACAM22P, TRIM49, LOC284344, EPN1, VSTM1, TARM1, ZNF28, LILRA1, CYP2S1, CD79A, RPS19,
LYPD4, DMRTC2, ARHGEF1, CEACAM3, PSG2, PSG3, OSCAR, PSG6, TEX101, CEACAM21, CD177, PRG1, SULT2B1, CEACAM5, CEACAM4, MYADM, IGSF23, ZNF17, VN1R1, ZNF749, CYP2B6, ZNF432, PSG4, LILRA2, KIR3DX1,
ZNF667-AS1, ZNF471, ZNF615, DPRX, COQ8B, NUMBL, PSG11, LAIR2, RELB, LOC284379, NDUFA3, MIA, EGLN2, RAB4B-EGLN2, RAB4B, MIA-RAB4B, MIR520G, MIR520D, MIR517B, MIR518A2, MIR518D, MIR516B1, MIR517C, MIR519A1, MIR518A1,
MIR520H, MIR518E, MIR516A1, MIR521-1, MIR522, MIR527, TRAPPC2B, ZNF547, ZNF543, ZNF548, ZNF304, ZNF417, CACNG6, CACNG8, MIR935, APOC1P1, APOC4-APOC2, APOC4, APOC2, MIR4531, CLPTM1, ZNF586, ZNF416, ZIK1, ZNF134,
ZNF530, ZNF550, ZNF773, ZNF154, ZNF551, ZNF671, ZNF776, CYP2A6, MIR1283-2, MIR516A2, MIR519A2, PSG1, CNOT3, TMC4, HNRNPA1P10, LENG1, MBOAT7, ZNF667, LILRA3, ZNF582, ZNF460, MIR512-2, MIR498, MIR1323, MIR512-1,
MIR520E, MIR519E, MIR515-2, MIR515-1, MIR520C, MIR523, MIR520A, MIR524, MIR518F, MIR520B, MIR525, MIR526B, MIR521-2, MIR519C, MIR518C, MIR526A1, MIR520F, MIR517A, MIR1283-1, MIR518B, MIR519D, PEG3, PEG3-AS1, MIMT1, ACTMAP,
ITPKC, CYP2B7P, TFPT, PRPF31, ZNF331, SNRPA, MIR516B2, MIR526A2, CEACAM6, SMIM17, ZNF835, TSEN34, ZNF542P, ZNF419, PCAT19, FKBP1AP1, ZNF583, ZNF582-DT, ZNF587B, ZNF587, ZNF814, ZNF772, CACNG7, PRKCG, APOC1,
PVR, NLRP12, MIR371A, MIR372, MIR371B, MIR373, ZNF211, ZSCAN4, NLRP9, LENG9, CDC42EP5, LENG8, ZFP28, ZSCAN1, MIR519B, ZIM2, ZNF552, LILRB5, LAIR1, LILRA4, ZNF805, AURKC, LOC100128398, ZNF418, ZNF135,
ZNF468, ZNF544, KRT86, APOE, CEACAM19, ZNF8, LOC646862, ZNF584, ZNF549, DUXA, ZIM3, ZNF470, LILRA5, ZNF264, NLRP5, ZNF256, C19orf18, LILRB2, ZNF606, ZSCAN22, UGT2B28, CEACAM16, ZNF329, ZSCAN5B, RPS9,
GALP, ZNF132, SLC27A5, ZBTB45, TOMM40, NECTIN2, BCAM, PSG5, USP29, ZNF274, TTYH1, PDE4DIP, MIR4754, A1BG, ZNF497, A1BG-AS1, ZNF444, ZNF837, ZSCAN18, MIR4752, KRT84, BCL3, CBLC, ZNF324, ZNF446,
CYP2A7, NLRP13, NLRP4, ZNF787, NLRP11, ZNF324B, BLVRB, TRIM28, CHMP2A, NLRP8, UBE2M, ZNF71, LTBP4, KRT83, PSG8, SERTAD3, ZSCAN5A, CENPBD2P, SHKBP1

Low copy number (669):
PLBD2, KLF9, PSTPIP1, COPA, ANO4, ADAM19, ADCY9, MIR603, LINC01148, MOCS2, LOC257396, PPL, EIF5AL1, CUBN, ANKRD36B, OR4F5, KIAA0040, TRPC6, DNAH7, COP1, SLC2A9, ATG10, LINC01239, HNRNPA1P33, TUSC1,
CDCA7L, PRKCI, SAMD7, SEC62, LRRC34, LOC100128164, ACTRT3, MYNN, RASGRP3, GPR160, LRRC31, TERC, CLDN11, PHC3, LOC100506422, MTAP, SKIL, LRRIQ4, SOX14, CLDN18, ASAH2, DBR1, A4GNT, RASA2, GRK7,
RNF7, LINC00842, SLC7A14, RHD, PRR23B, FOXL2NB, FOXL2, PRR23A, MIR569, SLC2A2, MRAS, ESYT3, EIF5A2, PISRT1, TRIM42, BPESC1, ATP1B3, PXYLP1, XRN1, ATR, RPL22L1, FAM138A, MRPS22, COPB2, ARMC8,
NME9, RBP1, RBP2, PIK3CB, PRR23C, RAP2B, CEP70, FAM86HP, GHSR, PAQR9, LOC100507389, SPSB4, SLC25A36, TRPC1, LOC100289361, GK5, TMEM212, CHST2, TIPARP-AS1, SSR3, TIPARP, PA2G4P4, LINC00881, NMNAT3, CCNL1,
LOC100507537, FAIM, DHX36, ECT2, LINC02877, MIP, SPRYD4, GLS2, SLC9A9-AS1, ARHGEF26, SLC33A1, CNPY2, NCEH1, PAN2, IL23A, TNFSF10, APOF, STAT2, DIPK2A, SEMA5A, ARHGEF26-AS1, PLS1, PLCH1, IL20RB, GPR149,
PRIM1, LEKR1, LINC00880, KCNAB1-AS2, PTX3, TP63, SLC66A1LP, SNORD59A, ATP5F1B, BAZ2A, SNORD59B, PTGES3, NACA, TIMELESS, RBMS2, SIAH2, ERICH6, TM4SF1, TM4SF18, WWTR1-AS1, TM4SF4, SERP1, TSC22D2, EIF2A, SLITRK3,
PA2G4, MIR551B, RAB5B, SUOX, ZC3H10, RPL41, MYL6B, MYL6, RNF41, ESYT1, COQ10A, CS, SLC39A5, NABP2, HLTF-AS1, HPS3, GYG1, HLTF, CP, GMPS, PMEL, CDK2, DGKA, PYM1, U2SURP,
P2RY1, BCAS1, C3orf36, KCNAB1-AS1, AGTR1, MISO1, MMP19, MME, SRPRB, CLRN1, LOC646903, PFN2, TAC3, ANKUB1, COMMD2, ERBB3, RPS26, MIR548AQ, MSL2, IKZF4, ZNF639, MFN1, GNB4, KCNMB3, SMARCC2,
ANKRD52, HSD17B6, CPA3, TSFM, AVIL, PXN-AS1, METTL1, SIRT4, PLA2G1B, PXN, EEF1AKMT3, PPP1R2, ACKR4, SLC35G2, NCK1, UBA5, NPHP3, RUVBL1, BICDL1, PDCD10, LRRC77P, RYK, LINC00886, AADACP1, SUCNR1,
TMEM198B, DNAJC14, FLJ46066, ORMDL2, GDF11, SARNP, MCCC1, CD63, RDH5, RFC5, B3GNT5, LAMP3, BLOC1S1-RDH5, TMT1B, ITGA7, BLOC1S1, ATP11B, SNHG33, CDV3, BFSP2, PLSCR2, PLSCR4, ABCC5-AS1, HTR3D, DVL3,
ABCF3, EIF2B5, MAGEF1, HTR3E, TF, GPR171, PLSCR5, MYO1A, NEMP1, NAB2, STAT6, MIR1228, SHMT2, COXFA4L2, STAC3, NXPH4, LRP1, R3HDM2, LINC01014, WWTR1, BCHE, ZIC1, ZIC4, GOLIM4, AMOTL2,
ANAPC13, MIR4788, ZMAT3, KY, CEP63, TMEM207, CDK4, TSPAN31, AGAP2-AS1, AGAP2, LOC653712, RAB7A, ACAD9, PRKAB1, MIR1178, PEBP1, USP13, NDUFB5, MRPL47, ACKR5, ZBTB39, PPP2R3A, DTX3, B4GALNT1, SLC26A10P,
ARHGEF25, MIR26A2, RPLP0, RAB35, SI, SEC61A1, MARCHF9, RPN1, LINC01565, MSI1, MIR944, PLD1, TNIK, SNAR-I, GMNC, SERPINI2, ZBBX, SERPINI1, AADACL2, IGSF10, WSB2, HRG, CAMK2N2, SNORD66, EIF4G1,
PSMD2, ABCC5, THPO, PARL, CHRD, ALG3, VWA5B2, MIR1224, FAM131A, CLCN2, POLR2H, EPHB3, SPATA16, CLRN1-AS1, GPR87, HTR3C, RNF13, TPRA1, MCM2, OR6C75, OR6C65, OR6C2, OR6C76, OR2AP1, OR6C70,
OR6C68, OR6C4, HRK, CLDN16, CLDN1, LHX5, VSIG10, DNAJB8, LOC90246, DNAJB8-AS1, GATA2, ACTL6A, EHHADH-AS1, C3orf70, DNAJC13, ARHGAP9, RDH16, MAP6D1, INHBE, PIP4K2C, HNF1A-AS1, HNF1A, SDR9C7, MIR196A2, KCNMB2,
HOXC12, HOXC10, HOXC11, HOXC13, HOXC13-AS, HOTAIR, CPB1, CALCOCO1, MIR4472-2, ASTE1, LOC100506844, ATP23, CTDSP2, OPA1-AS1, PCOLCE2, TFDP2, MIR4498, FETUB, AHSG, TBCCD1, CRYGS, TPTE2P3, ABTB1, MGC2889, PLAAT1,
ATP13A3, COX6A1, TRIAP1, SRSF9, GATC, GP5, CFAP92, NRAV, DYNLL1, ATP13A3-DT, LINC00887, HES1, LOC253573, LOC647323, DPPA2P3, OPA1, SDSL, SDS, ACP3, VEPH1, ADIPOQ, ADIPOQ-AS1, PLOD2, WDR49, SUDS3,
ACADS, MLEC, UNC119B, MIR4700, SLCO2A1, MIR5186, DCUN1D1, OS9, AP2M1, P2RY13, KLHL24, PODXL2, CAMKK2, KBTBD12, OSTN, TRH, OR9K2, OR6C3, DCTN2, MBD6, FBXO21, TTC14, B3GALNT1, LSG1, ZBTB38,
FAM43A, TMCC1-DT, EHHADH, ATF7, LOC100652999, NPFF, AMHR2, PRR13, TARBP2, MAP3K12, INHBC, OASL, HSPB8, HOXC9, LINC02381, HOXC8, LOC100240734, HOXC6, NMRAL2P, NFE2, HNRNPA1, MIR3198-2, CBX5, MIR148B, COPZ1,
MAP1LC3B2, LINC00173, PIK3R4, SNORA63, SNORA81, SNORA4, MIR1248, SNORD2, MIR5704, EIF4A2, RFC4, ATP13A5, TOPBP1, ARL14, COL6A4P2, GP9, MARS1, DDIT3, CYP27B1, POP5, LRRC15, CPN2, RNF10, NPHP3-AS1, SP7,
SLC61A1, CABP1, LRIG3, P2RY12, IGF2BP2-AS1, MCF2L2, PLSCR1, ECE2, CNBP, P2RY14, ZNF385A, ITGA5, GPR84, GTSF1, P2RX4, PYDC2, ARL17A, TMEM233, NUP210P1, NSFP1, TXNRD3, SOX2, OTOL1, SPTSSB, NOS1,
COPG1, HMCES, CCDC39, P3H2, TRIM59, NMD3, SMC4, ATP5MC2, SCARNA7, RAB43, OR6C74, OR6C6, ISY1, ISY1-RAB43, OR10A7, PCBP2, GLI1, SP1, H1-8, RHO, C3orf80, LOC100240735, MIR16-2, MIR15B, SMUG1,
TRA2B, MIR615, HOXC5, HOXC4, FLJ12825, SPRING1, SNORA58, COL6A6, DNAJB11, EFCC1, COQ5, CHRFAM7A, TNK2, RTP4, RPL39L, ZNF740, ITGB7, CSAD, RARG, AAAS, PFDN5, MYG1, IGFBP6, ESPL1, TCTN2,
SPPL3, SENP2, TBX3, AMIGO2, CCDC50, SLC51A, LXN, GFM1, KLF15, ANAPC5, SPATA31A1, UTS2B, IFT80, VPS8, C3orf22, LINC00578, CHST13, TFRC, MUCL1, P2RX7, MBD4, SNORA7B, H1-10-AS1, H1-10, GLYCAM1,
KIF5A, NCKAP1L, DCD, PDE1B, LACRT, PPP1R1A, KPNA4, LOC100507391, TMCC1, MIR3919, IL12A, CCDC60, C12orf43, MIR620, LINC00934, IFT122, MRPL3, NUDT16, ATP2C1, NUDT16L2P, LOC339874, SNRNP35, RILPL2, MIR3908, RILPL1,
TMED2, DDX55, KMT5A, GCN1, DZIP1L, SLC16A7, MBNL1-AS1, SST, RTP2, LOC100131635, RTP1, MASP1, MUC13, KRT3, KRT1, KRT2, KRT76, KRT18, MIR4789, MIR4797, DLG1-AS1, FBXW8, OR10P1, IGF2BP2, RNFT2,
MLF1, PCED1B-AS1, PCED1B, TBX5-AS1, TBX5, KRT6B, KRT5, KRT6C, KRT6A, KRT72, KRT73, KRT74, MIR4698, PLXNA1, ZDHHC19, UROC1, ZXDC, CFAP100, ALDH1L1-AS1

Gene set: NCIH2170
